Organism: Homo sapiens
Source: Harmonizome dataset HMDB Metabolites of Enzymes
Set type: metabolite
Association: protein-metabolite associations by manual literature curation
Measurement: association by literature curation

Genes (34):
APOC3, CD36, DGAT2, SLC27A1, MOGAT3, PNPLA3, APOE, CPT2, APOB, LPL, MTTP, CETP, P4HB, PNLIPRP1, LIPF, APOA1, MGLL, PLB1, PNLIP, CES1, MOGAT2, CPT1B, APOA4, MOGAT1, DGAT1,
LIPA, LIPG, CEL, PNPLA4, LIPE, CPT1A, LIPC, PNLIPRP2, APOA5

Gene list: TG(16:0/20:3(5Z,8Z,11Z)/24:1(15Z))
Link: http://www.hmdb.ca/metabolites/HMDB44177
